Dislocases (DISL)
Drosophila melanogaster, FlyBase gene groups

Identifier: FBgg0001723
Parent terms: subgroup of Atpases (ATPASE)

Members (3):
- CG4701 (uncharacterized protein)
- CG6230 (uncharacterized protein)
- nmd (no mitochondrial derivative)
